Organism: Mus musculus
Source: Gene Ontology annotations
Aspect: biological process
Evidence codes: IBA biological aspect of ancestor; IEA electronic annotation; IMP mutant phenotype; ISO sequence orthology

Genes annotated directly (9):
- 1700009N14Rik (RIKEN cDNA 1700009N14 gene): involved in, ISO
- Nmd3 (NMD3 ribosome export adaptor): acts upstream of or within, ISO | involved in, IBA; IEA; ISO
- Npm1 (nucleophosmin 1): acts upstream of or within, IMP PMID:18809582 | involved in, IBA
- Nup160 (nucleoporin 160): involved in, IBA
- Nup88 (nucleoporin 88): involved in, IEA; IBA
- Ran (RAN, member RAS oncogene family): involved in, IBA; IEA; ISO
- Rasl2-9 (RAS-like, family 2, locus 9): involved in, IBA; ISO
- Sdad1 (SDA1 domain containing 1): involved in, IEA; IBA
- Xpo1 (exportin 1): involved in, IBA; IEA; ISO

GO term: ribosomal large subunit export from nucleus
The directed movement of a ribosomal large subunit from the nucleus into the cytoplasm.
Identifier: GO:0000055
Synonyms: ribosomal large subunit export from cell nucleus; ribosomal large subunit export out of nucleus; ribosomal large subunit transport from nucleus to cytoplasm; ribosomal large subunit-nucleus export
Parent terms: is a ribosomal subunit export from nucleus
